Organism: Homo sapiens
Source: TFLink, small-scale evidence (part 2 of 2)

Targets, continued:
- MICA: inferred by curator [TRED, TRRUST]; PMID 17202159, 15494508, 29087512
- TRAF2: chromatin immunoprecipitation assay, inferred by curator [GTRD, KEGG_via_DoRothEA, ReMap, TRRUST]; PMID 19392652, 29126285, 15723831, 27899662, 15041463, 27924024 and 1 more
- MUC2: inferred by curator [TRRUST]; PMID 29087512, 18176092, 12686724
- CYP2E1: chromatin immunoprecipitation assay, inferred by curator [GTRD, ReMap, TRRUST]; PMID 27924024, 29087512, 29126285, 19928584
- CDK4: chromatin immunoprecipitation assay, inferred by curator [GTRD, ReMap, TRRUST]; PMID 29087512, 29126285, 27924024, 18425349
- CCR5: chromatin immunoprecipitation assay, inferred by curator [GTRD, ReMap, TRED, TRRUST]; PMID 12745546, 29126285, 19469019, 9840284, 27924024, 17202159 and 1 more
- PTGER4: chromatin immunoprecipitation assay, inferred by curator [GTRD, ReMap, TRRUST]; PMID 29087512, 23300802, 29126285, 27924024
- SDC1: chromatin immunoprecipitation assay, inferred by curator [GTRD, ReMap, TRRUST]; PMID 16132527, 29087512, 29126285, 27924024
- CD28: chromatin immunoprecipitation assay, inferred by curator [GTRD, ReMap, TRRUST]; PMID 29087512, 29126285, 27924024, 16365455
- MYC: chromatin immunoprecipitation assay, inferred by curator [FANTOM4_via_DoRothEA, GTRD, ReMap, TRED, TRRUST]; PMID 10931834, 17944672, 29126285, 12471115, 19766095, 1512542 and 12 more
- IL17C: chromatin immunoprecipitation assay, electrophoretic mobility shift assay, inferred by curator [GTRD, HTRI, ReMap, TRRUST]; PMID 29126285, 21628458, 27924024, 29087512, 22900683
- F8: chromatin immunoprecipitation assay, inferred by curator [GTRD, ReMap, TRRUST]; PMID 29126285, 29087512, 10959692, 27924024
- SERPINB1: chromatin immunoprecipitation assay, inferred by curator [GTRD, ReMap, TRRUST]; PMID 27924024, 29087512, 29126285, 10861849
- CD38: chromatin immunoprecipitation assay, inferred by curator [GTRD, ReMap, TRRUST]; PMID 29126285, 18341691, 17322278, 27924024, 18441094, 29087512
- NQO1: chromatin immunoprecipitation assay, electrophoretic mobility shift assay, inferred by curator [GTRD, HTRI, ReMap]; PMID 29126285, 27924024, 9058597, 22900683
- GFAP: chromatin immunoprecipitation assay, inferred by curator [GTRD, TRRUST]; PMID 16516312, 20471977, 29087512, 27924024
- PINK1: chromatin immunoprecipitation assay, inferred by curator [GTRD, ORegAnno, ReMap]; PMID 29126285, 25108683, 27924024, 26578589
- BIRC2: chromatin immunoprecipitation assay, inferred by curator [GTRD, IntAct_via_DoRothEA, KEGG_via_DoRothEA, ReMap, TRED, TRRUST]; PMID 12010810, 24413684, 29126285, 15050749, 24234451, 27899662 and 10 more
- E2F1: chromatin immunoprecipitation assay, inferred by curator [GTRD, ReMap, TRRUST]; PMID 16725311, 29087512, 29126285, 27924024
- PROX1: chromatin immunoprecipitation assay, inferred by curator [GTRD, ReMap, TRRUST]; PMID 29126285, 29087512, 19901262, 27924024
- JUNB: chromatin immunoprecipitation assay, inferred by curator [GTRD, ReMap, TRRUST]; PMID 29087512, 17018379, 29126285, 27924024
- OLFM4 (olfactomedin 4): chromatin immunoprecipitation assay, inferred by curator [GTRD, TRRUST]; PMID 18764868, 29087512, 27924024
- PSMB9: chromatin immunoprecipitation assay, inferred by curator [GTRD, ReMap, TRRUST]; PMID 29087512, 29126285, 27924024, 18694960
- FGF8: chromatin immunoprecipitation assay, inferred by curator [GTRD, IntAct_via_DoRothEA, ReMap, TRRUST]; PMID 29126285, 24234451, 27924024, 16683270, 29087512
- EPCAM: chromatin immunoprecipitation assay, inferred by curator [GTRD, ReMap, TRRUST]; PMID 29087512, 29126285, 27924024, 11505407
- CSF2: chromatin immunoprecipitation assay, inferred by curator [GTRD, ReMap, TRED, TRRD_via_DoRothEA, TRRUST]; PMID 29126285, 11752324, 29087512, 27924024, 17202159, 18285351
- TRAF1: chromatin immunoprecipitation assay, inferred by curator [GTRD, KEGG_via_DoRothEA, ReMap, TRRUST]; PMID 11297551, 29126285, 19343319, 9733827, 27899662, 17673602 and 5 more
- SLC25A27: chromatin immunoprecipitation assay, inferred by curator [GTRD, ReMap, TRRUST]; PMID 29126285, 29087512, 20385226, 27924024
- PPARD: chromatin immunoprecipitation assay, inferred by curator [GTRD, ReMap, TRED, TRRUST]; PMID 29126285, 27924024, 17202159, 29087512, 14708613
- MMP2: chromatin immunoprecipitation assay, inferred by curator [GTRD, KEGG_via_DoRothEA, TRRUST]; PMID 20352621, 27899662, 17498959, 27924024, 29087512, 19303700
- CCL19: chromatin immunoprecipitation assay, inferred by curator [GTRD, ReMap, TRRUST]; PMID 29087512, 29126285, 27924024, 17182562
- ADORA2A: chromatin immunoprecipitation assay, inferred by curator [GTRD, ReMap, TRRUST]; PMID 29087512, 29126285, 27924024, 17082635
- AKT1: chromatin immunoprecipitation assay, inferred by curator [GTRD, ReMap, TRED, TRRUST]; PMID 29126285, 18031796, 27924024, 17202159, 29087512
- FOXO3: chromatin immunoprecipitation assay, inferred by curator [GTRD, ReMap, TRRUST]; PMID 19299143, 29087512, 29126285, 27924024
- OXTR: chromatin immunoprecipitation assay, inferred by curator [GTRD, ReMap, TRRUST]; PMID 29087512, 21734268, 29126285, 27924024
- MCL1: chromatin immunoprecipitation assay, inferred by curator [GTRD, ReMap, TRRUST]; PMID 29126285, 18223231, 27924024, 29087512, 19303700, 18761050
- A2M: chromatin immunoprecipitation assay, inferred by curator [GTRD, TRED]; PMID 27924024, 17202159
- MMP3: chromatin immunoprecipitation assay, inferred by curator [GTRD, ReMap, TFactS_via_DoRothea, TRED, TRRUST]; PMID 29126285, 11376631, 22761861, 27924024, 17202159, 29087512
- RELB (RELB proto-oncogene, NF-kB subunit): chromatin immunoprecipitation assay, inferred by curator [GTRD, ReMap, TRED]; PMID 29126285, 27924024, 17202159
- POU2F2: chromatin immunoprecipitation assay, inferred by curator [GTRD, ReMap, TRRUST]; PMID 29087512, 29126285, 27924024, 9360945
- CFTR: chromatin immunoprecipitation assay, inferred by curator [GTRD, TRED, TRRUST]; PMID 17202159, 11114294, 29087512, 27924024
- CASP9: chromatin immunoprecipitation assay, inferred by curator [GTRD, ReMap, TRRUST]; PMID 27924024, 29087512, 29126285, 20056115
- CCL3: chromatin immunoprecipitation assay, inferred by curator [GTRD, ReMap, TRED, TRRUST]; PMID 29126285, 11342414, 27924024, 17202159, 17707233, 29087512 and 1 more
- GSTP1: chromatin immunoprecipitation assay, inferred by curator [GTRD, ReMap, TRED, TRRUST]; PMID 29126285, 15013838, 27924024, 17202159, 29087512
- HYAL1: chromatin immunoprecipitation assay, inferred by curator [GTRD, TRRUST]; PMID 18718911, 29087512, 27924024
- NFKBIA: chromatin immunoprecipitation assay, inferred by curator [FANTOM4_via_DoRothEA, GTRD, IntAct_via_DoRothEA, KEGG_via_DoRothEA, ReMap, TRED, TRRUST]; PMID 29126285, 27899662, 12885753, 27924024, 17202159, 29087512 and 15 more
- TAPBP (TAP binding protein): chromatin immunoprecipitation assay, inferred by curator [GTRD, ReMap, TRRUST]; PMID 29087512, 29126285, 27924024, 18694960
- CDH1: chromatin immunoprecipitation assay, inferred by curator [GTRD, ReMap, TRRUST]; PMID 29126285, 29087512, 20683022, 27924024
- MMP12: inferred by curator [TRRUST]; PMID 20051654, 29087512
- TRIB3: chromatin immunoprecipitation assay, inferred by curator [GTRD, ReMap, TRED, TRRUST]; PMID 29126285, 12736262, 27924024, 17202159, 29087512
- MUC5AC: chromatin immunoprecipitation assay, inferred by curator [GTRD, ReMap, TRRUST]; PMID 29087512, 29126285, 27924024, 19841186
- CXCL10: chromatin immunoprecipitation assay, inferred by curator [GTRD, ReMap, TRED, TRRUST]; PMID 29126285, 16982926, 16818736, 19479051, 20164184, 27924024 and 4 more
- TP53: chromatin immunoprecipitation assay, inferred by curator [FANTOM4_via_DoRothEA, GTRD, ReMap, TFactS_via_DoRothea, TRED, TRRUST]; PMID 10580151, 29126285, 11032029, 9528861, 10575010, 20211142 and 8 more
- MIF: chromatin immunoprecipitation assay, inferred by curator [GTRD, ReMap, TRRUST]; PMID 29087512, 18710704, 29126285, 27924024
- SFTPA2: chromatin immunoprecipitation assay, inferred by curator [ReMap, TRED]; PMID 29126285, 17202159
- GCLC: chromatin immunoprecipitation assay, inferred by curator [GTRD, TRRUST]; PMID 11233143, 29087512, 27924024
- BNIP3: chromatin immunoprecipitation assay, inferred by curator [GTRD, ReMap, TFactS_via_DoRothea]; PMID 29126285, 22761861, 19088195, 27924024
- PLAUR: chromatin immunoprecipitation assay, inferred by curator [GTRD, TRRUST]; PMID 19020743, 27924024, 29087512, 12244126
- JAG1: chromatin immunoprecipitation assay, inferred by curator [GTRD, ReMap, TFactS_via_DoRothea]; PMID 22761861, 29126285, 27924024, 10329626
- CD40LG: chromatin immunoprecipitation assay, electrophoretic mobility shift assay, inferred by curator [HTRI, ReMap, TRED, TRRUST]; PMID 29126285, 11160303, 29087512, 17202159, 11529914, 22900683 and 1 more
- CXCR2: chromatin immunoprecipitation assay, inferred by curator [GTRD, TRRUST]; PMID 19156404, 18555777, 29087512, 27924024
- FAS: chromatin immunoprecipitation assay, inferred by curator [GTRD, ReMap, TRRUST]; PMID 29126285, 9733827, 10871852, 16784892, 19628709, 27924024 and 2 more
- FAF1: chromatin immunoprecipitation assay, inferred by curator [GTRD, ReMap, TRRUST]; PMID 29126285, 29087512, 17046979, 27924024
- BAD: chromatin immunoprecipitation assay, inferred by curator [GTRD, ReMap, TRRUST]; PMID 29126285, 29087512, 20596645, 27924024
- BCL3: chromatin immunoprecipitation assay, inferred by curator [GTRD, ReMap, TRED, TRRUST]; PMID 29126285, 11387332, 27924024, 17202159, 29087512, 7896265
- CCL13: chromatin immunoprecipitation assay, inferred by curator [ReMap, TRRUST]; PMID 10049733, 29087512, 29126285
- REPS2: chromatin immunoprecipitation assay, inferred by curator [GTRD, ReMap, TRRUST]; PMID 29126285, 29087512, 15184881, 27924024
- C3: chromatin immunoprecipitation assay, inferred by curator [GTRD, IntAct_via_DoRothEA]; PMID 23628799, 27924024, 24234451
- CXCL5: chromatin immunoprecipitation assay, electrophoretic mobility shift assay, inferred by curator [GTRD, HTRI, ReMap, TRRUST]; PMID 29126285, 11559712, 27924024, 29087512, 22900683
- FBP1: chromatin immunoprecipitation assay, inferred by curator [GTRD, TRRUST]; PMID 11023824, 29087512, 27924024
- TAP1: chromatin immunoprecipitation assay, inferred by curator [GTRD, ReMap, TRRUST]; PMID 29087512, 29126285, 27924024, 18694960
- PTGS2: chromatin immunoprecipitation assay, inferred by curator [GTRD, KEGG_via_DoRothEA, ReMap, TRED, TRRUST]; PMID 15368354, 15547942, 16624933, 15555528, 29126285, 12871860 and 28 more
- CSF1: chromatin immunoprecipitation assay, inferred by curator [GTRD, ReMap, TRRUST]; PMID 11949945, 29126285, 18566389, 27924024, 29087512
- RGS4: chromatin immunoprecipitation assay, inferred by curator [GTRD, TRRUST]; PMID 18260825, 29087512, 27924024
- TNC: chromatin immunoprecipitation assay, inferred by curator [GTRD, ReMap, TRRUST]; PMID 29126285, 27924024, 29087512, 20723226, 9154819
- CCND1: chromatin immunoprecipitation assay, inferred by curator [GTRD, HTRI, IntAct_via_DoRothEA, KEGG_via_DoRothEA, ReMap, TFactS_via_DoRothea, TRED, TRRUST]; PMID 17407600, 24413684, 29126285, 27899662, 12894581, 27924024 and 22 more
- CYP27B1: chromatin immunoprecipitation assay, inferred by curator [GTRD, TRRUST]; PMID 27924024, 29087512, 19928584
- BHMT: chromatin immunoprecipitation assay, inferred by curator [GTRD, TRRUST]; PMID 29087512, 16953798, 27924024
- SERPINA3: chromatin immunoprecipitation assay, inferred by curator [GTRD, TRRUST]; PMID 11027208, 29087512, 27924024
- TWIST1: chromatin immunoprecipitation assay, inferred by curator [GTRD, ReMap, TRRUST]; PMID 29126285, 29087512, 22253230, 27924024
- BCL2L11: chromatin immunoprecipitation assay, inferred by curator [GTRD, ReMap, TRRUST]; PMID 18223231, 29087512, 29126285, 27924024
- CXCL11: chromatin immunoprecipitation assay, inferred by curator [GTRD, TRED]; PMID 27924024, 17202159
- CRP: inferred by curator [TRRUST]; PMID 17704137, 17513780, 29087512, 12667216
- GNRH2: inferred by curator [TRRUST]; PMID 17451432, 29087512
- MMP9: chromatin immunoprecipitation assay, inferred by curator [GTRD, IntAct_via_DoRothEA, KEGG_via_DoRothEA, ORegAnno, ReMap, TFactS_via_DoRothea, TRED, TRRUST]; PMID 17174275, 15536164, 24413684, 19662350, 24755270, 29126285 and 42 more
- BIRC3: chromatin immunoprecipitation assay, inferred by curator [GTRD, HTRI, IntAct_via_DoRothEA, KEGG_via_DoRothEA, ReMap, TRED, TRRUST]; PMID 11880364, 29126285, 15723831, 15050749, 27899662, 27924024 and 17 more
- ADORA3: chromatin immunoprecipitation assay, inferred by curator [GTRD, TRRUST]; PMID 29087512, 27924024, 17216675
- MUC17: chromatin immunoprecipitation assay, inferred by curator [GTRD, ReMap, TRRUST]; PMID 29126285, 29087512, 16737958, 27924024
- THBD: chromatin immunoprecipitation assay, inferred by curator [GTRD, KEGG_via_DoRothEA, ReMap, TRRUST]; PMID 22406829, 17211835, 29126285, 27899662, 27924024, 29087512
- AGXT: chromatin immunoprecipitation assay, inferred by curator [GTRD, TRED]; PMID 27924024, 17202159
- MMP14: chromatin immunoprecipitation assay, inferred by curator [GTRD, ReMap, TRED, TRRUST]; PMID 29126285, 27924024, 17202159, 29087512, 19303700, 21627988
- NOX4: chromatin immunoprecipitation assay, inferred by curator [GTRD, TRRUST]; PMID 20622120, 29087512, 27924024
- AKR1B1: chromatin immunoprecipitation assay, inferred by curator [GTRD, ReMap, TRED]; PMID 29126285, 27924024, 17202159
- TLR3: chromatin immunoprecipitation assay, inferred by curator [GTRD, ReMap, TRRUST]; PMID 16423052, 29126285, 20658750, 27924024, 29087512
- PPIG (peptidylprolyl isomerase G): chromatin immunoprecipitation assay, inferred by curator [GTRD, ReMap, TRRUST]; PMID 27924024, 29087512, 29126285, 19928584
- AREG: chromatin immunoprecipitation assay, inferred by curator [GTRD, ReMap, TRED]; PMID 29126285, 27924024, 17202159
- TNFRSF13C: chromatin immunoprecipitation assay, inferred by curator [GTRD, ReMap, TRRUST]; PMID 29126285, 29087512, 20025535, 27924024
- SFTPA1: inferred by curator [TRRUST]; PMID 12040027, 29087512
- ABCB1: chromatin immunoprecipitation assay, inferred by curator [GTRD, TFactS_via_DoRothea, TRRUST]; PMID 19763573, 22761861, 18234965, 27924024, 29087512, 12527911
- TNIP3: chromatin immunoprecipitation assay, inferred by curator [GTRD, ReMap, TRRUST]; PMID 18081698, 29087512, 29126285, 27924024
- NFE2L1: chromatin immunoprecipitation assay, inferred by curator [GTRD, ReMap, TRRUST]; PMID 20587593, 29087512, 29126285, 27924024
- PIGR: chromatin immunoprecipitation assay, electrophoretic mobility shift assay, inferred by curator [GTRD, HTRI, TRED, TRRUST]; PMID 10803841, 27924024, 17202159, 29087512, 22900683
- FZR1: chromatin immunoprecipitation assay, inferred by curator [GTRD, ReMap, TRRUST]; PMID 29126285, 29087512, 20683022, 27924024
- CCR2: chromatin immunoprecipitation assay, inferred by curator [GTRD, TRRUST]; PMID 19156404, 29087512, 27924024
- MADCAM1: chromatin immunoprecipitation assay, inferred by curator [GTRD, ReMap, TRRUST]; PMID 29087512, 15483224, 29126285, 27924024
- TNFSF10: chromatin immunoprecipitation assay, inferred by curator [GTRD, ReMap, TRRUST]; PMID 29126285, 20542572, 11544302, 27924024, 29087512, 21243522
- PTGS1: chromatin immunoprecipitation assay, inferred by curator [GTRD, TRRUST]; PMID 27924024, 29087512, 19570036
- IL1B: chromatin immunoprecipitation assay, inferred by curator [GTRD, HTRI, KEGG_via_DoRothEA, ReMap, TRED, TRRUST]; PMID 29126285, 27899662, 27924024, 17202159, 29087512, 10080875 and 14 more
- CTSB: chromatin immunoprecipitation assay, inferred by curator [GTRD, TRED, TRRUST]; PMID 18598236, 15102937, 27924024, 17202159, 29087512
- S100A6: chromatin immunoprecipitation assay, inferred by curator [GTRD, ReMap, TRED, TRRUST]; PMID 29126285, 27924024, 17202159, 29087512, 12859951
- NRF1: chromatin immunoprecipitation assay, inferred by curator [GTRD, ReMap, TRRUST]; PMID 20587593, 29087512, 29126285, 27924024
- NOX5: chromatin immunoprecipitation assay, inferred by curator [GTRD, TRRUST]; PMID 29087512, 27924024, 22348975
- FASN: chromatin immunoprecipitation assay, inferred by curator [GTRD, ReMap, TRRUST]; PMID 29126285, 9733827, 10871852, 16784892, 19628709, 27924024 and 2 more
- OPTN: chromatin immunoprecipitation assay, inferred by curator [GTRD, ReMap, TRRUST]; PMID 19340308, 29087512, 29126285, 27924024
- GALR1: chromatin immunoprecipitation assay, inferred by curator [GTRD, TRED]; PMID 27924024, 17202159
- NCOR1: chromatin immunoprecipitation assay, inferred by curator [GTRD, TRRUST]; PMID 29087512, 27924024, 17876798
- CCND2: chromatin immunoprecipitation assay, inferred by curator [GTRD, ReMap, TRRUST]; PMID 29126285, 21790895, 27924024, 18504428, 29087512
- GKN2: chromatin immunoprecipitation assay, inferred by curator [GTRD, ReMap, TRRUST]; PMID 29087512, 29126285, 27924024, 17595528
- STAT4: chromatin immunoprecipitation assay, inferred by curator [GTRD, TRRUST]; PMID 29087512, 27924024, 17046972
- GATD3: chromatin immunoprecipitation assay, inferred by curator [GTRD, ReMap, TRRUST]; PMID 29087512, 29126285, 27924024, 17876798
- CD74: chromatin immunoprecipitation assay, electrophoretic mobility shift assay, inferred by curator [GTRD, HTRI, ReMap, TRRUST]; PMID 29126285, 8164652, 27924024, 29087512, 22900683
- CCL22: chromatin immunoprecipitation assay, inferred by curator [GTRD, ReMap, TRRUST]; PMID 29087512, 17018379, 29126285, 27924024
- HLA-A (major histocompatibility complex, class I, A): chromatin immunoprecipitation assay, inferred by curator [GTRD, TRRUST]; PMID 29087512, 19428110, 27924024
- CYP3A4: chromatin immunoprecipitation assay, electrophoretic mobility shift assay, inferred by curator [GTRD, HTRI, TRRUST]; PMID 22900683, 29087512, 27924024, 16608838
- TRIM21 (tripartite motif containing 21): chromatin immunoprecipitation assay, inferred by curator [GTRD, ReMap, TRRUST]; PMID 27924024, 29087512, 29126285, 23391827
- DRD2: chromatin immunoprecipitation assay, inferred by curator [GTRD, ReMap, TRRUST]; PMID 17317773, 29126285, 18354387, 27924024, 29087512
- TRIM26: chromatin immunoprecipitation assay, inferred by curator [GTRD, ReMap, TRED]; PMID 29126285, 27924024, 17202159
- PTPN6: chromatin immunoprecipitation assay, inferred by curator [GTRD, ReMap, TRRUST]; PMID 29087512, 18948549, 29126285, 27924024
- CCL2: chromatin immunoprecipitation assay, electrophoretic mobility shift assay, inferred by curator [GTRD, HTRI, IntAct_via_DoRothEA, KEGG_via_DoRothEA, ReMap, TRED, TRRUST]; PMID 15950427, 11949945, 29126285, 8617886, 27899662, 10530453 and 22 more
- TLR2: chromatin immunoprecipitation assay, inferred by curator [ReMap, TRRUST]; PMID 29087512, 19779021, 29126285, 12686724
- IL12B: chromatin immunoprecipitation assay, inferred by curator [GTRD, IntAct_via_DoRothEA, KEGG_via_DoRothEA, ReMap, TRED, TRRUST]; PMID 29126285, 24234451, 27899662, 25202013, 18690006, 10657616 and 5 more
- CCL11: electrophoretic mobility shift assay, inferred by curator [HTRI, TRRUST]; PMID 14660485, 11076795, 16604092, 10586089, 29087512, 22900683
- IRF4: chromatin immunoprecipitation assay, inferred by curator [GTRD, ReMap, TRED, TRRUST]; PMID 29126285, 17018379, 27924024, 17202159, 29087512
- CEACAM1: chromatin immunoprecipitation assay, inferred by curator [GTRD, TRRUST]; PMID 27924024, 29087512, 11306560
- AGER: chromatin immunoprecipitation assay, inferred by curator [GTRD, KEGG_via_DoRothEA, ReMap, TRRUST]; PMID 29126285, 18622638, 27899662, 19616578, 27924024, 29087512
- PLA2G2A: chromatin immunoprecipitation assay, inferred by curator [GTRD, ReMap, TRRUST]; PMID 29087512, 29126285, 27924024, 11899260
- IL1R1: chromatin immunoprecipitation assay, inferred by curator [GTRD, ReMap, TRED]; PMID 29126285, 27924024, 17202159
- PLAU: chromatin immunoprecipitation assay, inferred by curator [GTRD, HTRI, KEGG_via_DoRothEA, ReMap, TRRUST]; PMID 17407600, 20018891, 29126285, 20352621, 27899662, 18226221 and 4 more
- NPPB: chromatin immunoprecipitation assay, inferred by curator [GTRD, TRRUST]; PMID 15837525, 29087512, 27924024
- HDAC9: chromatin immunoprecipitation assay, inferred by curator [GTRD, ReMap, TRRUST]; PMID 29087512, 29126285, 27924024, 21243522
- PCYT2: chromatin immunoprecipitation assay, inferred by curator [GTRD, ReMap, TRRUST]; PMID 29087512, 18583706, 29126285, 27924024
- XIAP: chromatin immunoprecipitation assay, inferred by curator [GTRD, KEGG_via_DoRothEA, ReMap, TRRUST]; PMID 16157589, 29126285, 14739605, 27899662, 18566231, 15041463 and 7 more
- EGFR: chromatin immunoprecipitation assay, inferred by curator [GTRD, ReMap, TRED, TRRUST]; PMID 17881446, 29126285, 27924024, 17202159, 29087512
- CXCL8: chromatin immunoprecipitation assay, electrophoretic mobility shift assay, inferred by curator [GTRD, HTRI, IntAct_via_DoRothEA, KEGG_via_DoRothEA, ReMap, TFactS_via_DoRothea, TRED, TRRUST]; PMID 17045242, 15950427, 29126285, 10477716, 8617886, 15958549 and 56 more
- AFP: chromatin immunoprecipitation assay, inferred by curator [GTRD, TRED]; PMID 27924024, 17202159
- SERPINE1: chromatin immunoprecipitation assay, inferred by curator [GTRD, KEGG_via_DoRothEA, ReMap, TRRUST]; PMID 12675842, 29126285, 27899662, 15631825, 11757833, 27924024 and 1 more
- ALCAM: chromatin immunoprecipitation assay, inferred by curator [GTRD, IntAct_via_DoRothEA, ReMap]; PMID 20929568, 29126285, 27924024, 24234451
- GRIN1: chromatin immunoprecipitation assay, inferred by curator [GTRD, TRRUST]; PMID 15950782, 29087512, 27924024
- MEFV: chromatin immunoprecipitation assay, inferred by curator [GTRD, ReMap, TRED]; PMID 29126285, 27924024, 17202159
- STAT3: chromatin immunoprecipitation assay, inferred by curator [GTRD, ReMap, TRRUST]; PMID 25040843, 29087512, 29126285, 27924024
- TNFRSF9: chromatin immunoprecipitation assay, inferred by curator [GTRD, TRRUST]; PMID 29087512, 27924024, 12706838
- GATA3: chromatin immunoprecipitation assay, inferred by curator [GTRD, KEGG_via_DoRothEA, ReMap, TRRUST]; PMID 19686049, 29126285, 20660789, 27899662, 27924024, 29087512
- CCR7: chromatin immunoprecipitation assay, inferred by curator [GTRD, ReMap, TRRUST]; PMID 29126285, 11830455, 27924024, 22158872, 29087512, 19164127
- LPL: chromatin immunoprecipitation assay, inferred by curator [GTRD, ReMap, TRRUST]; PMID 29087512, 29126285, 27924024, 20200316
- PDK4: chromatin immunoprecipitation assay, inferred by curator [GTRD, ReMap, TRRUST]; PMID 21625432, 29087512, 29126285, 27924024
- GADD45G: chromatin immunoprecipitation assay, inferred by curator [GTRD, KEGG_via_DoRothEA, ReMap, TRRUST]; PMID 29126285, 27899662, 27924024, 23681230, 29087512
- NANOS2: chromatin immunoprecipitation assay, inferred by curator [GTRD, TRRUST]; PMID 9712833, 19766095, 17081374, 15170030, 15350552, 16283237 and 5 more
- ALOX5: chromatin immunoprecipitation assay, inferred by curator [GTRD, TRRUST]; PMID 15517885, 29087512, 27924024
- TSLP (thymic stromal lymphopoietin): chromatin immunoprecipitation assay, inferred by curator [GTRD, ReMap, TRRUST]; PMID 29087512, 22270071, 29126285, 27924024
- TFF3: chromatin immunoprecipitation assay, inferred by curator [GTRD, TRRUST]; PMID 12912861, 12297725, 29087512, 27924024
- BCL2A1: chromatin immunoprecipitation assay, electrophoretic mobility shift assay, inferred by curator [GTRD, HTRI, KEGG_via_DoRothEA, ReMap, TRRUST]; PMID 11880364, 10733571, 29126285, 19343319, 27899662, 17000776 and 4 more
- BRCA2: chromatin immunoprecipitation assay, electrophoretic mobility shift assay, inferred by curator [GTRD, HTRI, ReMap, TRED, TRRUST]; PMID 29126285, 10961992, 27924024, 17202159, 29087512, 22900683
- CXCR5: chromatin immunoprecipitation assay, inferred by curator [GTRD, ReMap, TRED]; PMID 29126285, 27924024, 17202159
- SELE: chromatin immunoprecipitation assay, electrophoretic mobility shift assay, inferred by curator [GTRD, HTRI, IntAct_via_DoRothEA, KEGG_via_DoRothEA, TRED, TRRD_via_DoRothEA, TRRUST]; PMID 23042817, 11827962, 24234451, 11752324, 27899662, 12408953 and 9 more
- BIRC5: chromatin immunoprecipitation assay, inferred by curator [GTRD, KEGG_via_DoRothEA, ReMap, TRRUST]; PMID 17553314, 29126285, 14739605, 20126979, 27899662, 27924024 and 1 more
- B2M: chromatin immunoprecipitation assay, inferred by curator [GTRD, ReMap, TFactS_via_DoRothea]; PMID 22761861, 27924024, 29126285, 12480693
- IFNL1: chromatin immunoprecipitation assay, inferred by curator [GTRD, IntAct_via_DoRothEA]; PMID 22058416, 27924024, 24234451
- PLIN1: chromatin immunoprecipitation assay, inferred by curator [GTRD, ReMap, TRRUST]; PMID 17272828, 29087512, 29126285, 27924024
- LIPE: chromatin immunoprecipitation assay, inferred by curator [GTRD, TRRUST]; PMID 17272828, 29087512, 27924024
- MMP13 (matrix metallopeptidase 13): chromatin immunoprecipitation assay, inferred by curator [GTRD, TRRUST]; PMID 27924024, 29087512, 19022820, 12734180
- IFNA1: inferred by curator [TRRUST]; PMID 15331713, 29087512, 8035474
- COL2A1: chromatin immunoprecipitation assay, inferred by curator [GTRD, TRRUST]; PMID 27924024, 29087512, 19022820
- PTGFR: chromatin immunoprecipitation assay, inferred by curator [GTRD, ReMap, TRRUST]; PMID 29126285, 29087512, 16855208, 27924024
- CFI: chromatin immunoprecipitation assay, inferred by curator [GTRD, TRRUST]; PMID 10630630, 29087512, 27924024
- ELF3: chromatin immunoprecipitation assay, inferred by curator [GTRD, ReMap, TFactS_via_DoRothea, TRED, TRRUST]; PMID 29126285, 12746898, 22761861, 27924024, 17202159, 29087512
- BACE1: chromatin immunoprecipitation assay, inferred by curator [GTRD, ReMap, TRRUST]; PMID 27924024, 29087512, 29126285, 17385716
- TLR9: chromatin immunoprecipitation assay, inferred by curator [GTRD, TRRUST]; PMID 29087512, 27924024, 25194054
- SAA2 (serum amyloid A2): chromatin immunoprecipitation assay, inferred by curator [GTRD, ReMap, TFactS_via_DoRothea, TRED, TRRUST]; PMID 29126285, 8244997, 22761861, 27924024, 17202159, 29087512
- SNAI1: chromatin immunoprecipitation assay, inferred by curator [GTRD, ReMap, TRRUST]; PMID 29126285, 17665043, 18477483, 27924024, 19538137, 29087512

Transcription factor: RELA (RELA proto-oncogene, NF-kB subunit)
